# edetic acid

Organism: Homo sapiens
Source: DrugCentral

Targets (4):
- ACE (angiotensin I converting enzyme): pIC50 4.85; enzyme
- APP (amyloid beta precursor protein): pIC50 5.11; unclassified
- EYA2 (EYA transcriptional coactivator and phosphatase 2): pIC50 4.19; enzyme
- UGCG (UDP-glucose ceramide glucosyltransferase): enzyme
